GO term: positive regulation of smooth muscle cell chemotaxis
Species: Bos taurus
Database: Gene Ontology annotations
Description: Any process that activates or increases the frequency, rate, or extent of smooth muscle cell chemotaxis.
Identifier: GO:0071673
Synonyms: up regulation of smooth muscle cell chemotaxis; up-regulation of smooth muscle cell chemotaxis; upregulation of smooth muscle cell chemotaxis
Parent terms: is a positive regulation of smooth muscle cell migration; is a positive regulation of chemotaxis; is a regulation of smooth muscle cell chemotaxis
Regulates: positively regulates smooth muscle cell chemotaxis
Aspect: biological process
Evidence codes: ISS sequence or structural similarity

Genes annotated directly (1):
- AIF1 (allograft inflammatory factor 1): involved in, ISS
